Disease: Paraesophageal hernia
Species: Homo sapiens
Database: DisGeNET, all sources
UMLS: C0267725
Class: Disease or Syndrome

Score below 0.1, mostly text-mined (7):
FBN1, PLA2G15, ACSS2, CHPT1, MARK4, DHDDS, ACCS
